Zmynd11 (zinc finger, MYND domain containing 11)
Mus musculus, ChIP-Atlas target genes

Method: ChIP-seq peaks within 5 kb of the transcription start site, averaged over public experiments; at most 1,000 genes are listed

Genes ranked by mean peak score (999):
Cldn34d, Brox, Aida, Tcstv3, Sorbs1, Zfp36l2, Zfp703, Rsrp1, Kpna1, Ski, Ptger4, Phf12, Hnrnpa0, Bhlhe41, Alkbh5, H2-DMa, Brd2, Marcks, Jun, Cited2, Tnp2, Socs1, Foxo3, Tsc22d2, Trappc6a,
Bloc1s3, Midn, Itpkb, Pik3cd, Tor4a, Trim8, Pcbp1, Arf6, Il31ra, Irf2bp2, Zbtb46, Lyl1, Ppp1r9b, H3c15, H3c14, H2ac19, H2ac18, H2-L, H2-D1, Nfkb2, Wnk1, Maf, Sh3bp2, Rasl10a, Gas2l1,
Socs3, H2-K1, Wbp1, Ino80b, Tmcc3, Pml, Ap5b1, Gadd45g, Rgl2, Tmem125, Tro, Pde1b, Mycbp, Marveld2, H2-T23, Sp3, Crebzf, Oasl1, Pim3, Prrt2, Maz, Lfng, Comtd1, A430057M04Rik, Klf2,
Cdk13, Fbxl14, Tnfaip2, H2bc21, H2ac21, H2ac20, Pou3f1, Asmt, H3c13, H2bc18, Yy1, Arhgap27, Irf2bpl, Pim1, Cebpb, Trim14, Usf2, Hnrnpf, Pigm, Rpl10a, Nrp2, Stub1, Rhbdl1, Lrp12, Zc3h10,
Rpl41, H2-Q4, Mcl1, Psmb8, Ccdc124, Ier5, Purb, Mllt10, Zfp503, Slc43a2, Gm21242, Inka1, Msl2, Ckb, Tnrc18, Gdf15, Mid1ip1, Ube2a, Hexim1, Lratd2, Fads3, Trp53inp2, Scx, Ptger1, Fam20c,
Ubb, Rnasek, Irf2bp1, Bacc1, Slc38a2, Srsf2, Mfsd11, Rhob, Snx18, Ocel1, Cmya5, Ctsd, Sertad1, Srgap2, Fam72a, Eif5, Akirin2, Zeb2, Israa, B3gnt9, Lhx2, Zfp36, Anxa2r1, Ssty2, Cd44,
Coro1a, Topors, Tzmp1, Sorbs3, Cdkn1a, Gadd45b, Rps9, Psap, Tradd, Fbxl8, Sspn, Tnpo1, Txnip, Rpl13, Pdf, Irf2, Hmg20b, Gipc3, Srsf1, Plxnd1, Zfp652, Rps15, Apc2, Fem1c, Rbm15,
Metrnl, Krtcap3, Mllt3, Spef1, Cenpb, Fzd7, Fblim1, Col9a3, Entpd1, Ggnbp2, 2310033P09Rik, Fabp5, Cpeb2, Pmp22, Zmiz1, Bbc3, Mbnl1, Scand1, Cnbd2, Aff1, Ado, Sox15, Or52d1, Zcchc14, Rpl12,
Lrsam1, Klf4, Itpripl2, H3f3b, Cerk, Sh3bp1, Pnma1, BC005537, Gucy1a2, Zfp36l1, Ifi30, Capg, Spag7, Tor3a, Fem1a, Mafb, Kat2a, Hspb9, Hsf4, Sirt7, Myc, Mafg, Tlr9, Tet3, Tnfaip8l2,
Junb, Gadd45a, Tlnrd1, Mesd, Ttll3, Actg1, Irs2, Kdm7a, Stk11, Nt5dc2, Cebpa, Erdr1x, Zfta, Ppp4c, Aldoa, H2az1, Dnajb14, Hmgb2, Ybx1, Ppp4r3a, Eef2, Ddx5, Cep95, B3gnt2, Pde7b,
Gpx1, Dnmt3a, C1qc, C1qa, Pcnx3, Map3k11, Cpeb3, Tg, Keap1, Cracr2b, Cd151, Lgals1, Eif4ebp2, Tsc22d4, Trim25, Mrpl2, Klc4, Cul7, Arl11, Rap2b, Socs2, Chpf2, Stau2, Trim29, Mocs3,
Dpm1, Actb, Dusp7, Arid5b, Nhsl3, Hnrnpab, Nfe2l2, Dhrs3, Ctxn2, Rreb1, Vps52, Rps18, B3galt4, Klhl35, Rps2, Rnf151, Ndufb10, Rbm3, Cotl1, Osbpl8, Eef1a1, Jund, Iqcn, Gdf1, Cdkn1b,
Vasn, Rpl36, Micos13, Apoe, Rbm47, Gatd1, Hapstr1, Naa10, Tm7sf3, Rrbp1, Cyth1, Ptprv, Ptpn7, Man2a2, Hbb-bt, Hbb-b2, Tcirg1, Hspa8, Gas6, Dgkz, Tent5a, Itm2b, Lrrc25, Cdk9, Cdh12,
Ints6, Fignl2, Nacc2, Tyrobp, Nfkbid, Hcst, Eif4a1, Pde12, Zmynd8, Hoxb4, Hoxb3, Dnase2a, Arhgap45, Arid1a, Phlpp1, Irx2, Limd2, Kat6a, Arhgap9, Sirpa, Tbc1d14, Rasgef1b, Pawr, Elf2, Csf2ra,
Spef1l, Sox9, Cimip2b, Itsn1, Cryzl1, Anp32b, Tbxa2r, Ftl1, Il4i1, Hspa5, H2-Q8, H2-Q6, Ctnna1, Zfand5, Setd1b, Cox6b2, Khdc4, Grcc10, Egr1, Ddx39b, Susd6, Arih1, Zcchc2, Insl3, Grb2,
Plec, Itgb7, S1pr2, Ran, Amh, Dlx2, Rps10, Eid3, Srsf11, Noc2l, Klhl17, Ifi47, Agap3, Eif4g2, Trim50, Or6b1, H60b, Gapdh, Zbtb22, Tapbp, Atp2b1, Tjp3, Pip5k1c, Rpl8, Commd5,
Sgk3, Tlcd1, Rpl23a, Nek8, Osbpl9, B4galt5, Rab14, Rpl36al, Mgat2, Tle5, Irf8, Etv3, 4933428G20Rik, Rara, Trmt2a, Ranbp1, Mapkapk2, Dpysl3, Rex1bd, Rxfp4, Kcnk13, Nsd1, Snai1, Lrrc4, Fzd5,
Gale, Pkn1, Wdr26, Fes, Med10, Leng8, Gas1, Hnrnpd, Tssk6, Ndufa13, Tatdn2, Spi1, Surf2, Surf1, Rpl7a, Med22, Cltc, Runx1, Clcn4, Trim11, Tecrl, Mdk, Tfe3, Arid3b, Foxc1,
Shisa5, Lemd3, Arpc2, Xbp1, Stk35, Slc75a1, Nos2, Mt1, Btg2, Srf, Tmem238, Tbrg4, Rpl28, Mdm2, Commd3, Bmi1, Tubb5, Rpl38, Ccn3, Ptx3, Tubb4b, Btbd6, Secisbp2, Pitpnm1, Cdk2ap2,
Ubald2, Rusc2, Vmn2r102, Fth1, Acp2, Ifitm5, Ifitm2, Lrwd1, Alkbh4, Tpm1, Unc93b1, Ucp2, Pofut4, Tpt1, Zrsr2, Atf4, Ufsp1, Bclaf1, Hhex, Cd274, Zcwpw1, Myl12b, Mepce, Nfkbil1, Atp6v1g2,
P2ry6, Lgals3, B4galt2, Atp6v0b, Bcl2l11, Chd4, Klhdc9, Cd14, Ubl5, Fbxl12, Lamp1, Med13l, Ift140, Cramp1, Mrpl34, Iffo1, Dda1, Abhd8, Samd4, Gpr62, Epcip, Rnf225, Laptm5, Mex3a, Hes1,
Mob3c, Rps17, Arrb2, Ralb, Tmem164, Lrg1, Plod1, Myl6, 2510039O18Rik, Zfp341, Fndc3a, Rpl23, Cfl1, Cd180, Bin2, Rbm39, Dusp2, Astl, Reep2, Lmo4, Irx5, H3c4, H2bc8, H2bc7, H2ac8,
H2ac7, Cnrip1, Baz1a, Tspoap1, Nfat5, Tap2, Ctsb, Zbtb2, Vim, Pitx1, Mybpc3, Mmp14, Bahcc1, Rcbtb2, Ccdc102a, Tas2r134, Ggnbp1, Fos, Bak1, Slit1, Ltb4r2, Ltb4r1, Cideb, Cactin, Tnf,
Lta, Pfn1, Fnip2, Eno3, Thbs3, Rbm15b, Mtx1, Tgif1, Riox1, Zbtb12, Sash1, Pak3, Ehmt2, Sh2b1, Sowahc, Septin10, Dusp3, Cfap97d1, Agrn, Tmem250, Nrros, Slc66a2, Ier3, Flot1, Depp1,
Aatk, Nr2f2, Ube2d3, Smim38, Dyrk1a, Ier5l, Usp9x, Rab3gap2, Lcor, Mmp23, Slmap, Man1a, Yipf2, Timm29, P2rx7, Nkiras2, Nfkbia, Slc5a5, Rpl18a, Map3k14, Calhm2, Fbrs, Cyth4, Sgpl1, Numbl,
Tmf1, Smad7, Btg1, Id2, Snx24, Nfatc4, Dusp1, Relt, Nfil3, Plekhm2, Lat, Kpna4, Vamp8, Ppp1r15b, Sh2b3, Hnrnpa1, Cbx5, Smad6, Rmi1, Hnrnpk, Ptprcap, Fzd2, Cxcl5, Txnrd1, Sh3glb1,
Macir, Pkm, Acap2, Tspan14, Tmem88, Naa30, Zxdb, Tuba1b, Thap11, Pdgfra, Nutf2, Cenpt, Pds5a, Neu1, Polg2, Vgll4, Pnkp, Akt1s1, Ahnak, Tmem229a, Irgm1, Atp1a3, Smtn, Fancd2os, Brk1,
Numa1, Dchs2, Zfp654, Psmc1, Pltp, Lpgat1, Cggbp1, Cdk6, Polg, Gps2, Septin5, Gp1bb, Snx5, Pdxp, Mgme1, Limch1, Fam24b, Pbx2, Ncoa4, Gpsm3, Ankar, Zbtb8os, Rbbp4, Ubfd1, Rps6,
Ears2, Zfp800, Irf1, Galc, Plxna1, Nufip2, Usp7, Rpl11, Fyb1, Wwp1, Oas3, Zc3h12c, Ifit3, Brd1, Ythdf2, Tent4b, Sumo1, Snx10, Cyren, Kti12, Rrad, Rnf39, Ppp1r11, Cdc42ep4, Mideas,
Slc27a3, Hmox2, Tlcd2, Hoxa10, Dis3l, Ctsl, Tmem256, Pdgfa, Nlgn2, Esr1, Cxcr4, Mfsd12, Serp1, Patz1, Eif2a, Dusp6, Timm10b, Szrd1, Rbpj, Arfip2, Etv3l, Ly6e, Rpl9, Litaf, Lias,
Abr, Ptpmt1, Ctnnb1, Fam120a, Emp3, Ell2, N4bp2l1, App, Inpp5d, Fam168b, Pcyt2, Fam131a, Ywhaq, Gpx4, Larp1, Adnp, Lrrc40, Tln1, Sox4, Rragc, Rnf167, Elac1, Creb3, Slc15a4, Plekhg2,
Mrpl28, Trappc9, Eea1, Ugt1a2, Dnajb3, Sfpq, Mta2, Ubc, Rpl37, Pgls, Niban3, Foxc2, H2-T11-ps, Cnnm3, Nfix, Tpbg, Fam110a, Tifab, Prdm1, Akna, Uqcrh, Lrrc41, Irgq, H2-Q10, Fli1,
Mylip, Dbp, Erbin, Eno1, Sftpb, H4c1, H3c1, H1f1, Arpc3, Ccnl1, Atp1b2, Stab1, Prph2, Gnb1, Atf6b, Pcolce, Fkbpl, Cebpd, Tnpo2, Nme3, Mrps34, Eme2, Fbxw5, C8g, Mnmip1,
Gnb2, Rps8, H2-T22, Gm6034, Srrm2, Rnf149, Nceh1, Mif, Inpp5f, Hnrnpa2b1, Cbx3, Prmt6, Hsp90ab1, Mex3b, Hnrnph1, Gdi1, Slc8b1, Lcmt2, Hp1bp3, Mapda, Tcf4, Cd93, Rps29, Hivep3, Irf5,
Snx2, Sprtn, Exoc8, Adm, Kifc3, Arl4c, Smc4, Ift80, Loxl3, Dok1, Sart3, Mafk, Knop1, Iscu, Iqck, Gnaq, Ppp1r18, Fubp1, Dnajb4, Usp19, Vcpip1, Gpr84, Bcat1, C130050O18Rik, Thbd,
Sqstm1, Gsn, Baz1b, Cdc42, Ubqln2, Aftph, Map4k2, Tcta, Rhoa, Comt, Setd6, Relch, Pign, Gnas, Fermt3, Fcho2, Mthfs, Etf1, Wnt10b, Hint1, Znrf1, Ube2l3, Bri3, Ehd1, Fnip1,
Vegfa, Traf7, Spry2, Rab26, Nudt17, Cd63, Rpsa, Ech1, AI467606, Wdr27, Naa38, Cyb5d1, 1600012H06Rik, Sdcbp, Rasa4, Polr3e, Tuba4a, Stk16, Glb1l, Cflar, Tgfbr3l, Snapc2, Rab20, Prr13, Ppp1r35,
Ccn1, Tbk1, Rrn3, Marcksl1, Zfp119b, Yju2, Elf4, Ebi3, C5ar2, Cln8, Iqsec1, Sod2, Trmt112, Prdx5, Irf7, Tpi1, Spsb3, Spsb2, Nubp2, Igfals, Tubb2a, Mlh1, Lemd2, Epm2aip1, Ebf3,
Shc1, Map3k1, Cks1b, Anapc11, Alyref, Rpl3, St6galnac4, Rpl10, Psma3, Ccrl2, Cbr3, Zkscan5, Zkscan14, Hdx, Grk2, Mthfsl, Gabbr1, Ifitm3, Gusb, Mxd1, Ampd3, Pdzd8, Msl1, Fscn1, Idnk,
Piezo1, Pgp, H2bc12, H2ac12, Bricd5, Tnfrsf1a, Slc35e4, Timm13, Serinc3, Rps3, Phf10, Cmip, Rassf3, Cyp1b1, Apobec3, Synj2, Derl3, Abtb2, Mgat5, Otulin, Plekho1, Kmt5a, Oga, Slc11a2
